HNRNPL
Homo sapiens, miEAA, NPInter mature

microRNAs (168):
hsa-miR-106a-3p, hsa-miR-106b-3p, hsa-miR-10a-3p, hsa-miR-10b-3p, hsa-miR-1179, hsa-miR-1197, hsa-miR-1236-3p, hsa-miR-1251-5p, hsa-miR-1252-5p, hsa-miR-1270, hsa-miR-1271-3p, hsa-miR-128-3p, hsa-miR-1283, hsa-miR-129-2-3p, hsa-miR-129-5p, hsa-miR-1294, hsa-miR-1306-3p, hsa-miR-130a-3p, hsa-miR-130b-3p, hsa-miR-136-3p, hsa-miR-145-3p, hsa-miR-154-3p, hsa-miR-155-3p, hsa-miR-15b-5p, hsa-miR-16-1-3p,
hsa-miR-17-3p, hsa-miR-181b-3p, hsa-miR-182-3p, hsa-miR-186-3p, hsa-miR-194-3p, hsa-miR-195-3p, hsa-miR-199b-5p, hsa-miR-19a-3p, hsa-miR-19b-1-5p, hsa-miR-19b-2-5p, hsa-miR-204-3p, hsa-miR-20a-3p, hsa-miR-20b-3p, hsa-miR-211-3p, hsa-miR-2114-3p, hsa-miR-212-3p, hsa-miR-212-5p, hsa-miR-217-5p, hsa-miR-218-1-3p, hsa-miR-22-3p, hsa-miR-221-3p, hsa-miR-224-3p, hsa-miR-23b-3p, hsa-miR-25-3p, hsa-miR-27a-3p,
hsa-miR-27b-3p, hsa-miR-28-3p, hsa-miR-296-3p, hsa-miR-298, hsa-miR-300, hsa-miR-301a-3p, hsa-miR-301b-3p, hsa-miR-30b-3p, hsa-miR-30c-1-3p, hsa-miR-30c-2-3p, hsa-miR-3122, hsa-miR-3125, hsa-miR-3129-5p, hsa-miR-3139, hsa-miR-3156-5p, hsa-miR-3173-3p, hsa-miR-3175, hsa-miR-3184-3p, hsa-miR-3186-3p, hsa-miR-3189-3p, hsa-miR-3192-5p, hsa-miR-324-3p, hsa-miR-328-3p, hsa-miR-329-3p, hsa-miR-331-3p,
hsa-miR-338-3p, hsa-miR-339-5p, hsa-miR-342-3p, hsa-miR-346, hsa-miR-362-5p, hsa-miR-363-5p, hsa-miR-365a-3p, hsa-miR-365b-3p, hsa-miR-3666, hsa-miR-367-3p, hsa-miR-370-3p, hsa-miR-375-3p, hsa-miR-379-3p, hsa-miR-381-3p, hsa-miR-384, hsa-miR-423-5p, hsa-miR-424-5p, hsa-miR-4262, hsa-miR-4266, hsa-miR-4295, hsa-miR-4310, hsa-miR-4311, hsa-miR-4317, hsa-miR-4330, hsa-miR-450b-3p,
hsa-miR-454-3p, hsa-miR-4644, hsa-miR-485-3p, hsa-miR-493-3p, hsa-miR-493-5p, hsa-miR-494-3p, hsa-miR-495-3p, hsa-miR-497-3p, hsa-miR-499a-3p, hsa-miR-503-3p, hsa-miR-507, hsa-miR-515-3p, hsa-miR-518a-3p, hsa-miR-5195-3p, hsa-miR-519d-3p, hsa-miR-519e-3p, hsa-miR-520g-3p, hsa-miR-520h, hsa-miR-522-3p, hsa-miR-526b-3p, hsa-miR-527, hsa-miR-532-3p, hsa-miR-539-5p, hsa-miR-548a-3p, hsa-miR-548a-5p,
hsa-miR-548b-3p, hsa-miR-548c-3p, hsa-miR-548d-3p, hsa-miR-548e-3p, hsa-miR-548h-5p, hsa-miR-548i, hsa-miR-548j-5p, hsa-miR-548n, hsa-miR-548t-5p, hsa-miR-548u, hsa-miR-548w, hsa-miR-548x-3p, hsa-miR-551a, hsa-miR-551b-5p, hsa-miR-557, hsa-miR-5688, hsa-miR-569, hsa-miR-570-3p, hsa-miR-583, hsa-miR-613, hsa-miR-615-3p, hsa-miR-620, hsa-miR-621, hsa-miR-635, hsa-miR-641,
hsa-miR-652-3p, hsa-miR-655-3p, hsa-miR-670-5p, hsa-miR-6835-3p, hsa-miR-6884-5p, hsa-miR-6893-3p, hsa-miR-7-1-3p, hsa-miR-7-2-3p, hsa-miR-708-3p, hsa-miR-767-3p, hsa-miR-769-3p, hsa-miR-874-3p, hsa-miR-877-3p, hsa-miR-922, hsa-miR-92a-1-5p, hsa-miR-92b-3p, hsa-miR-93-3p, hsa-miR-96-5p
